GO term: demethylase activity
Species: Canis lupus familiaris
Database: Gene Ontology annotations
Description: Catalysis of the removal of a methyl group from a substrate.
Identifier: GO:0032451
Parent terms: is a catalytic activity
Child terms with annotated genes: sterol 14-demethylase activity (1); DNA demethylase activity (5); oxidative RNA demethylase activity (8); protein demethylase activity (31)
Aspect: molecular function
Evidence codes: IBA biological aspect of ancestor; IEA electronic annotation

Genes annotated directly (3):
- ALKBH4 (alkB homolog 4, lysine demethylase): enables, IBA; IEA
- MMACHC (metabolism of cobalamin associated C): enables, IBA; IEA
- CYP1A2 (cytochrome P450 family 1 subfamily A member 2): enables, IEA

Further genes annotated to more specific terms (40):
- A0A8I3P8X6
- ALKBH1 (alkB homolog 1, histone H2A dioxygenase)
- ALKBH2 (alkB homolog 2, alpha-ketoglutarate dependent dioxygenase)
- ALKBH3 (alkB homolog 3, alpha-ketoglutarate dependent dioxygenase)
- ALKBH5 (alkB homolog 5, RNA demethylase)
- ALKBH7 (alkB homolog 7)
- CYP51A1 (cytochrome P450 family 51 subfamily A member 1)
- FTO (FTO alpha-ketoglutarate dependent dioxygenase)
- HR (HR lysine demethylase and nuclear receptor corepressor)
- JMJD1C (jumonji domain containing 1C)
- JMJD6 (jumonji domain containing 6, arginine demethylase and lysine hydroxylase)
- KDM1A (lysine demethylase 1A)
- KDM1B (lysine demethylase 1B)
- KDM2A (lysine demethylase 2A)
- KDM2B (lysine demethylase 2B)
- KDM3A (lysine demethylase 3A)
- KDM3B (lysine demethylase 3B)
- KDM4A (lysine demethylase 4A)
- KDM4B (lysine demethylase 4B)
- KDM4C (lysine demethylase 4C)
- KDM5A (lysine demethylase 5A)
- KDM5B (lysine demethylase 5B)
- KDM5C (lysine demethylase 5C)
- KDM5D (lysine (K)-specific demethylase 5D)
- KDM6A (lysine demethylase 6A)
- KDM6B (lysine demethylase 6B)
- KDM7A (lysine demethylase 7A)
- KDM8 (lysine demethylase 8)
- LOC485121 (lysine-specific demethylase 4D)
- METTL3 (methyltransferase 3, N6-adenosine-methyltransferase complex catalytic subunit)
- METTL4 (methyltransferase 4, N6-adenosine)
- PHF2 (PHD finger protein 2)
- PHF8 (PHD finger protein 8)
- RAD23A (RAD23 homolog A, nucleotide excision repair protein)
- RAD23B (RAD23 homolog B, nucleotide excision repair protein)
- RIOX1 (ribosomal oxygenase 1)
- RIOX2 (ribosomal oxygenase 2)
- RSBN1 (round spermatid basic protein 1)
- RSBN1L (round spermatid basic protein 1 like)
- UTY (tetratricopeptide repeat protein)
